# ZBTB18 (zinc finger and BTB domain containing 18)

Organism: Homo sapiens
Source: ChEA3 tissue library, hematopoietic
Content: genes co-expressed with the factor in samples of this tissue

Co-expressed genes (300):
BACH2, AC002985.3, HRK, UBTFL7, ARHGEF7, SYVN1, CUBNP3, NIBAN3, RPS20P31, DRGX, NLRC5, FAM53B, SOS1, PAX5, IGHM, DGKD, HIP1R, TCF3, RP13-488H8.1, BTG2, RPS4XP16, MIER3, DPY19L4, PITPNM2, AEBP1,
LOC440461, TNK2, ARL5B, ARHGAP27, IQSEC1, CD79A, TTC7A, DTX1, PRKCG, MAPK8IP3, BCL7A, RCSD1, KLHL14, CXCR4, ATPSCKMT, SBF1, ASH2LP1, EPB41L5, PLEKHA2, RAPGEF1, RASGRP2, ABCA7, CUBN, SEPTIN9, AHDC1,
TGIF2-RAB5IF, ATP2A3, TCL1A, TP53I13, PFKFB4, CD19, CYTH1, SIAH1, RELT, AC104650.1, AC087350.1, CIITA, ATP5MF-PTCD1, KBTBD11, CALML6, CARD11, RUBCNL, TRABD, KREMEN2, MAFK, EVL, ERICH6, TLE5, TBC1D10C, CD22,
ARHGAP45, LIMD2, SRRM2, DUSP5P2, VPS18, FDX1P2, CTD-2026D23.1, RP11-432M8.15, MKNK2, RP11-480D4.4, ICOSLG, FCRL1, ZXDA, MTMR1, TPM3P8, PLA1A, JUND, ARHGEF18, CD72, MEF2D, SEMA6C, ASIP, GRAP, OR4C16, IGKV2OR2-10,
RP11-710M11.1, LEF1, PIK3R5, SEMA6A, BTG1, SPPL2B, FMNL1, ZMIZ1, AC131097.4, CYTIP, ZMIZ2, RP11-474G23.1, C1orf115, INTS1, SIT1, LENG8, MYO18A, ARID3B, ZFP36L1, MRPS36P4, NADK, SELENOO, CCDC88B, FSCN2, ARHGEF1,
ST3GAL5, IGLJ1, GRK2, CSNK1G2, SMTNL1, CIC, ANKRD11, OR7E47P, RP11-287F9.1, SF1, CTD-2339M3.1, LRCH4, HLA-B, AUTS2, IQSEC3P1, PID1, ENTPD4, PITPNM1, SUGT1P2, CDC25B, NOP53, TLR9, UTS2R, TUBGCP6, H1-10,
PIK3CD, BRD2, RPSAP1, BLK, UBE2D3P1, RASAL1, KCTD5, TCAP, PBXIP1, CLASRP, PPP1R9B, NOXA1, LINGO3, TRAPPC14, OGFRL1, IZUMO4, SUN2, ANAPC2, EZR, INF2, USP41P, RIPOR1, ZNF316, ZZEF1, KDM7A,
RWDD4P2, TMEM259, ZNF296, PLEKHM2, IGKJ3, GRAMD4, FZR1, CBX4, SYNE3, RP4-580O19.2, KMT2D, OR5M13P, CFAP144P1, ZHX2, SNRNP70, CTD-2262B20.1, IFT80, IER5, AKAP17A, CDC42BPG, VPREB3, PIK3C2B, DOK3, BAHCC1, CD79B,
ARHGAP4, PRRC2B, TRAJ1, CICP22, SH2B1, LCN8, TRAF4, KCNMB3, SIN3B, NUMA1, PPP1R18, FBRSL1, USF2, YPEL1, CYFIP2, FBRS, ENTPD8, CTC-493P15.2, PPP1R12C, JUNB, PCNX3, CICP14, CYTH4, SH2B2, CUEDC1,
ALOX5, DDX6, DNAJB2, ADARB1, TARDBPP2, BTRC, MIDN, REXO1, IKZF1, N4BP3, RESF1, TAPT1, CYTH3, CRAMP1, PHB1P6, KPNA6, VKORC1L1, C1QTNF12, BMF, GMIP, ZSWIM4, KRT8P9, MYO9B, CMTM7, TRAJ2,
RBM38, SLC12A9, LCN6, DDX17, FOXO6, TNFRSF14, CSNK1D, TEP1, MTND2P8, KYNUP3, PREX1, RP4-816N1.8, ADAM23, GAS7, MYH9, NEIL1, TRAJ3, MXD3, C18ORF21, ARHGAP33, CSK, TMEM39B, TEPSIN, RPL23AP15, LAPTM5,
EWSR1, PFKL, ARF4P1, TRAJ7, CH507-9B2.2, IRS2, SART1, NTN3, GPR18, CDKN1B, ULK1, IKZF3, RAB18, E4F1, RP11-618N24.1, SFSWAP, MARK2, VAMP2, LTB4R2, TET3, YWHAEP4, RNF44, APCDD1, IKZF2, CTD-2200P10.1
